# Antigen-presenting cell, Peritoneal fluid

Organism: Homo sapiens
Source: CellMarker 2.0
Tissue: Peritoneal fluid
Condition: normal

Marker genes (1):
- FceRIα: experiment (PMID 31907005)

Cell Ontology: CL:0000145
Papers: Mass cytometry analysis reveals a distinct immune environment in peritoneal fluid in endometriosis: a characterisation study. BMC medicine 2020 (PMID 31907005)
